Transcription factor: ERF (ETS2 repressor factor)
Species: Homo sapiens
Database: ChEA3 tissue library, colon
Content: genes co-expressed with the factor in samples of this tissue

Co-expressed genes (300):
ZDHHC8, MLLT1, SH3GL1, BAG6, SETD1A, NACC1, PRRC2A, PPP5C, U2AF2, RAI1, STRN4, BOK, KLF16, PTDSS2, DPP7, GIT1, SLC4A2, PTBP1, ACD, PPP1R14B, ARHGDIA, TRAF7, HSF1, TRIM28, PIEZO1,
BCL9L, RANGAP1, WIZ, UBTD1, SPINDOC, A4GALT, SF1, CARM1, RAB35, CDC42EP1, ATAD3A, BOP1, FPGS, ERCC2, ATXN2L, KHSRP, GRINA, MAPK12, SNAPC4, PTMS, LTBP3, ARHGAP23, VARS1, SLC4A11, PUF60,
MAPK11, TMEM240, FAAP100, PKN3, SYMPK, TCF3, RELA, HNRNPA0, TMEM201, CTU2, GTF2H4, GSK3A, MAFG, HOMER3, DXO, CDR2L, SARS2, FZR1, NXN, DBNDD1, TPD52L2, AGAP3, FARSA, TMEM132A, SRM,
GANAB, ANAPC2, PERM1, TACC3, CNOT3, NELFB, CCDC124, SLC25A22, SCYL1, B4GALT2, CSNK1G2, TEAD2, FJX1, CSNK1E, SLC35B2, MEN1, SOX12, SUFU, PCNX3, FBRSL1, PRMT1, RPS6KA4, FBL, PIP5K1C, HCFC1,
POMGNT2, RRP9, USP5, PLOD1, PRKACA, HRAS, ZNF598, VAT1, STK25, PHC2, SART1, SCRIB, CCDC85B, TUBG1, NT5DC2, INPP5E, TBC1D10B, EPHB4, POLD1, ZC3H7B, MFSD12, DNAAF5, CHTF8, ZC3H18, PLEKHN1,
PLD2, POM121C, MTSS2, MRGBP, TBCD, MAFK, MAP2K7, MLF2, ZNF579, XAB2, ATXN7L2, HGS, RP11-599J14.2, TOMM40, INTS1, GPS1, TNFRSF12A, PLEKHM2, SSBP4, RAC3, CYB5R3, ELAVL1, GNA12, SNRPB, OGFR,
DUSP7, NOC2L, PHF19, TSEN34, MDFI, SHC1, SKI, IRF2BP1, EMC8, AHDC1, PPRC1, TKT, CDK2AP2P2, ZMYND19, RNF208, ATAD3B, DDX54, PABPC4, KLHL17, PKN1, G6PD, C11orf68, SLC19A1, PTPA, AC112497.1,
RNPS1, CLPP, PDGFB, MARK4, TYMS, TAOK2, GAS2L1, FLII, CTXN1, SMARCD1, SLC52A2, CDC34, BCKDK, CHST14, TEAD4, PRR12, FUS, LDB1, EEFSEC, UBE2S, MYBL2, SF3A1, ZNF512B, BYSL, TMEM109,
COMT, VPS18, MYLK2, KLC2, RING1, HMGA1, DVL1, LZTS2, ENTREP3, PTOV1, GNAI2, TUBB6, PSMD3, AC006011.4, SELENON, MBD3, CDK4, RIPOR1, TOMM6, NAA10, TEKTIP1, FBXO41, MTA1, GATA2, CIC,
GPX1, PSMD13, DAZAP1, SRRT, PLK1, NAT14, PYCR2, TAF6L, UBE2M, CD2BP2, CDT1, SRSF9, POLRMT, EMD, TMED1, FBXL19, TBC1D25, GYS1, OGFOD3, N4BP3, SMPD4, NUP188, H2AX, POM121, GPX4,
HNRNPL, PPP6R1, RUVBL2, CDK2AP1, DHX34, SZRD1, ZNF865, CDC25B, CCDC188, CDC37, MMS19, PRKCSH, ATN1, MAF1, GALNT18, CCDC137, SLC41A1, SPOUT1, GDPD5, CELSR1, COLGALT1, FSCN1, FGFRL1, MSTO2P, FOSL1,
PHF13, MDC1, MYPOP, ANKRD52, PAF1, RNH1, UBE2O, GNB2, QSOX2, TAF6, DPH2, SIN3B, SMARCB1, EIF3C, RPL8, SIGMAR1, ALYREF, CPSF1, ZNF48, MOGS, SLX9, ATP11A, NOC4L, ITPRIP, NR2F1
